wide pore channel activity
Bos taurus, Gene Ontology annotations

Enables the energy-independent facilitated diffusion of propanediol through a large pore, un-gated channel. Examples include gap junctions, which transport substances from one cell to another; and porins which transport substances in and out of bacteria, mitochondria and chloroplasts.

Identifier: GO:0022829
Synonyms: non-gated, wide pore channel activity
Parent terms: is a channel activity
Child terms with annotated genes: gap junction channel activity (19); porin activity (1); gap junction hemi-channel activity (4)
Aspect: molecular function
Evidence codes: IBA biological aspect of ancestor; IEA electronic annotation; ISS sequence or structural similarity

Genes annotated directly (6):
- GSDMD (gasdermin D): enables, IEA
- GSDME (gasdermin E): enables, IBA; IEA
- MPEG1 (macrophage expressed 1): enables, ISS; IEA
- PANX2 (pannexin 2): enables, IBA
- PANX3 (pannexin 3): enables, IBA
- PRF1 (perforin 1): enables, IBA; IEA

Genes annotated directly: contributes to, IEA (4):
C6, C7, C8A, C9

Further genes annotated to more specific terms (19):
BAK1, GJA1, GJA10, GJA3, GJA4, GJA5, GJA8, GJA9, GJB1, GJB2, GJB3, GJB4, GJB5, GJB6, GJC1, GJC2, GJC3, GJD2, GJE1
